VTN
Homo sapiens, Enrichr library BioPlex 2017

Set type: proteins that physically interact with the named protein or belong to its complex
Resource: http://bioplex.hms.harvard.edu/

Genes (42):
ARHGAP11A, ARMCX3, C1QBP, CDK4, CFAP410, CUL7, DCAF1, FASTKD3, FBXO33, GLI4, GPRIN1, HACD2, HAT1, HOXB9, ISOC1, ITGB5, KTN1, LEMD2, LPCAT3, MPRIP, MRS2, NAP1L1, NEK1, OTUD4, POP1,
POP4, PTCD2, RAI14, RBM5, RNF14, RPP40, RRP1, RTN2, ST6GALNAC4, TRIOBP, TRMT11, TTLL4, UACA, WDR33, ZNF483, ZNF696, ZNF777
